Organism: Rattus norvegicus
Source: Gene Ontology annotations
Aspect: molecular function
Evidence codes: IBA biological aspect of ancestor; IDA direct assay; IEA electronic annotation; IPI physical interaction; ISO sequence orthology; ISS sequence or structural similarity

Genes annotated directly (12):
- Aldob (aldolase, fructose-bisphosphate B): enables, IPI with PubChem_Compound:6138 PMID:9448062
- Esyt2 (extended synaptotagmin 2): enables, IBA; ISO
- Gpr119 (G protein-coupled receptor 119): enables, IEA; IBA; ISO
- Jchain (joining chain of multimeric IgA and IgM): contributes to, IEA; ISO
- Nf1 (neurofibromin 1): enables, ISS; ISO
- Pctp: enables, ISS; IBA; IEA; ISO
- Pcyt1a (phosphate cytidylyltransferase 1A, choline): enables, IDA PMID:9224626; IBA
- Pitpna (phosphatidylinositol transfer protein, alpha): enables, IDA PMID:16274224; IBA; IEA; ISO
- Pitpnb (phosphatidylinositol transfer protein, beta): enables, IDA PMID:16274224; IBA; IEA; ISO
- Pitpnm1 (phosphatidylinositol transfer protein, membrane-associated 1): enables, IBA; ISO
- Rpe65 (retinoid isomerohydrolase RPE65): enables, ISS
- Vdac2 (voltage-dependent anion channel 2): enables, ISS; ISO

Genes annotated directly: enables, ISO (9):
Serpina5, Apoa5, Vdac1, Rasgrp1, Chmp2a, Apoa2, Ube2m, Scarb2, Gpr12

Genes annotated directly: enables, IEA; ISO (4):
Chmp3, Apoa4, Abca1, Pltp

Genes annotated directly: enables, IBA (4):
- Pitpnm2 (phosphatidylinositol transfer protein, membrane-associated 2)
- Esyt3 (extended synaptotagmin 3)
- Pcyt1b (phosphate cytidylyltransferase 1B, choline)
- Esyt1 (extended synaptotagmin 1)

Shown not to apply (3):
- Anxa13 (annexin A13): enables, ISO
- Sestd1 (SEC14 and spectrin domain containing 1): enables, ISO
- Rs1 (retinoschisin 1): enables, ISO

GO term: phosphatidylcholine binding
Binding to a phosphatidylcholine, a glycophospholipid in which a phosphatidyl group is esterified to the hydroxyl group of choline.
Identifier: GO:0031210
Parent terms: is a phospholipid binding; is a cation binding; is a quaternary ammonium group binding
